Factor: LMNB1 (lamin B1) (part 1 of 5)
Species: Homo sapiens
Database: GTRD 20.06
Method: at least one ChIP-seq meta-cluster of the factor in the promoter, -1000 to +100 bp from the transcription start site

Bound genes (12626):
AP003119.1 WDTC1 MIR4663 ENSG00000262730 GLI3 RBFOX1 DNAJB6P6 AIF1L FNDC11 ENSG00000219807 BBOF1 ENSG00000232228 ENSG00000232240 LIX1 AC010487.1 FLII ZNF528 AC079171.1 CRYL1 TRAPPC9 NAV2-AS5 AL512303.1 FYB2 ADAM28 ENSG00000237525
GET3 LINC01395 ENSG00000227644 RPL36AP52 RRAS IPO8P1 BRCA1 MIR526A1 IPO9-AS1 ENSG00000275146 ENSG00000228948 ENSG00000236852 SNORD63B ENSG00000239539 ARNT2 RBKS CNGB3 MARS1 KRTAP19-3 LRRC37B GNE CYP2E1 SSBP2 BANF2 KIF19
ENSG00000232809 RN7SL189P ENSG00000200708 RTEL1 FAT1 ENSG00000228042 RN7SL851P ARHGAP28 ENSG00000224906 PIGN NBR1 CCDC57 ENSG00000280067 GPAM ENSG00000279883 AC010196.1 ENSG00000254119 ENSG00000256779 RNA5SP127 AKAP19 CASQ1 ENSG00000271064 ENSG00000176923 TRD-AS1 HK1
PRKCZ CYP2J2 DSE TPM3P9 ENSG00000283064 FERMT2 LINC00348 APCDD1L PMS2CL ENSG00000272660 FAM227B NRIP2 ENSG00000236312 POU2AF1 BNC2-AS1 LINC02679 LINC01278 C8orf76 HNRNPAB AL118558.3 ENSG00000215002 AC007906.1 ENSG00000258622 AL035701.1 SEC23IP
BLMH AC111170.1 LOC124901604 MIR3664 SLC24A3-AS1 ENSG00000232646 NDUFAF5 CTLA4 LOC100133316 CEACAM6 ATXN1 GAL3ST4 NSUN4 RPL17P24 ENSG00000266802 LOC100288853 ENSG00000228450 SERPINH1 TEX52 CMC1 AC108727.2 ENSG00000225216 ENSG00000225505 WDR36 AC090510.2
TRHR AC006435.3 MATCAP2 ENSG00000248635 FEV ENSG00000229457 ADAMTS16 NFS1 AC114284.1 AL137220.1 NNT ANAPC4 CYP7B1 ENSG00000248651 MT-TL1 AC011287.1 MIR3143 PPP2R2C AC007527.2 TEDDM1 ZNF75A ENSG00000230021 ENSG00000231170 RASSF1 AP000424.2
HS3ST3A1 COL4A6 RPS3AP22 CHST4 NT5C1B ENSG00000280364 RNU1-133P NPAS3 PHEX AC024614.1 LINC02225 AC144521.1 SNRPN CYP2T3P RPL36P8 AGBL5-AS1 PDLIM2 S100P FBXW4 DMTF1-AS1 LINC02864 IGLV3-21 RNU6-608P AC091705.1 MYCT1
SEPTIN7P12 LOC124900271 ENSG00000133961 AC073525.1 ENSG00000254310 LINC01797 PRIM1 ENSG00000253810 CPVL-AS2 ENSG00000253821 TIPRL SLC47A1 SAAL1 PTS MTHFD1 MIR520G ZBTB16 AC096586.2 MS4A8 AL357127.1 ENSG00000230515 RNU6-927P SPAG16 NMT1 BTBD8
CXXC4 ZRANB3 LINC02901 MAN2B2 NFIB HNRNPC ENSG00000271136 RNU11-6P SNORA23 MAP4K3 ENSG00000234262 AC090957.1 TBC1D23 SNORA15 HLA-DQB1-AS1 TCP1P2 OR4X7P AP000547.3 PLXNC1 PKDCC P4HB BPTF SPATA1 ENSG00000237922 BRCA2
XRCC5 TXN2 RNU6-719P ENSG00000188086 SDCCAG8 RN7SL200P MYH9 LINC01699 AL121781.1 TDRD7 ENSG00000254182 PRKAR2A DNAJB9 NPC1 ENSG00000235129 KCND3-AS1 ENSG00000168129 DEFB1 RNU6-364P ENSG00000233457 GPN1 MED14 ENSG00000242687 EPB41L4A GRAMD1A
NDUFB11P1 OR7E99P MIR4444-2 ENSG00000235763 LRRC27 ODAM ENSG00000274326 LINC01180 AC074011.1 RABGAP1 GLS2 OTUD4 RNU5A-2P ENSG00000179038 SUMO2P12 MARCHF11-AS1 PPP1R16B ZNF724 NDUFAF2 SPINK6 ENSG00000244086 CCDC66 AC022973.4 AC010261.1 STRADB
PMS1 LINC02621 R3HDM2-DT DGKE AC009948.2 EREG PLA2G2F CLDN11 LGALS8 ENSG00000237719 ENSG00000197912 ENSG00000259971 MIR5704 RASA3 LOC107986337 ARFGEF2 BCL2 PCNX1 SRBD1 ENSG00000258332 SYNE2 NDFIP2 RPL23AP22 CD22 LOC124900419
ENSG00000250393 ENSG00000229492 CAPN2 AC060766.6 EHF DMAC2 RNU6-37P RNU1-15P SOX2-OT ENSG00000234477 LMX1A AC084838.1 ENSG00000205488 ENSG00000262316 ENSG00000215198 AL355076.2 NSMCE1 CKMT2 LINC01809 DNAH10 ENSG00000280061 TUBGCP3 VPS37B RPL23AP85 ASCC3
ENSG00000267623 ENSG00000260037 TNR ENSG00000283582 DEFB126 RNA5SP225 ENSG00000259160 IFT46 ENSG00000280671 ENSG00000274934 ENSG00000232950 ENSG00000213956 ENSG00000233117 DTD1 SLC14A2 AC009097.4 ATP10B OR4D2 RPS6P10 ENSG00000230570 ZNF804B TENT5C MIR4510 PHTF2 MFSD11
RPL5P3 WDR76 IGHD3-10 AC080013.4 DENND1C TNRC6C ENSG00000176124 VPS33B AC017071.1 SLFN11 ENSG00000260341 ENSG00000283367 ENSG00000279420 NPM1P23 AL078612.1 SLC26A8 AC113194.1 ANAPC1 OR7E91P SEMA6A AC087664.1 ABCA13 CALCOCO2 INTS6P1 OR7E10P
MAGEA10 TYRP1 DNM1L ZZEF1 RNU6-339P CEP83 SAPCD2P2 ENSG00000260497 AC026785.2 MRPL32 RCN1 LOC105274304 DDX42 MTND2P15 RPS3AP3 DCAF4L2 EGFLAM CLCC1 IGHD6-19 ANKFY1 STAT1 SWI5 KPNA2 ASPA ENSG00000225155
LOC124906142 RNF138 ENSG00000226314 KRT39 RAPGEF1 GSR LINC02654 APOLTP RN7SKP4 SNX14 SEMA3G F11 TANK POLR3E ENSG00000237211 PRELID3BP2 RASAL3 ASB8 ENSG00000271302 APOC2 ENSG00000228274 UMPS AR ENSG00000226068 FER1L6-AS2
PAIP1P1 LOC780529 UBE2E3 ENSG00000213078 ENPP7P14 COA4 EIF2AK3-DT Vault-3 MMP11 USP40 RSRC2 HELB CMARR SEMA6D RNMT SNRNP40 DAB1 AL133355.1 PPA1 LILRB4 ENSG00000203362 GABRQ B4GALNT1 ENSG00000279869 ENSG00000225904
HINT1 TRIP4 SNORD116-16 MIR3120 ACTG2 ENSG00000258694 ENSG00000249849 MIR449B STEAP4 ENSG00000265735 HRGP1 CCSER2 BLM ZDBF2 NDUFAB1P1 RN7SKP85 AC007563.2 PSMD2 NAPRT ENSG00000260685 ENSG00000235128 LOC105374647 RN7SL525P ENSG00000282306 ENSG00000278234
CSPP1 RNU6-1234P PTGS2 CNOT4 ENSG00000248138 PGM2L1 ENSG00000231470 AL035250.2 IDNK PSMA5 DENND5B TOMM22P4 WWOX-AS2 IL7R DNAJA1P1 MFNG FSAF1 SHANK1 RHOQ IFT80 ENSG00000219891 PALMD PXDN AL360091.2 DLG4
SLC26A7 ENSG00000269842 AL157359.1 AL034376.2 ENSG00000229946 PAN3 EIF4E1B RPF1 DSCR4 LINC01581 OR7E128P MIR3617 ZNF765 FNIP2 GAK ENSG00000225984 LINC02609 ENSG00000252870 AL354696.1 LOC100533997 ENSG00000270986 TULP1 CCSER1 ABHD16A ENSG00000253232
CAPN10 UIMC1 NCAM2 SPATA22 GJB4 LOC124900330 AC074044.1 AC130456.1 ENSG00000232465 ENSG00000254183 ENSG00000249262 TPRG1 AC091826.2 SCAF11 PLAG1 HNF1B ARHGEF38-IT1 LOC101928009 ENSG00000214904 FRAS1 ENSG00000186076 GATB ENSG00000264057 ENSG00000252230 AC019197.1
C3orf62 WNK2 HSPA6 GNG2 GPR33 RPS17P12 ENSG00000280186 PCMT1 DROSHA ENSG00000237964 RPL27AP7 NCOR2 MIR548W AC092611.3 ENSG00000250857 ENSG00000279460 HSD52 ENSG00000215380 LYRM1 ENSG00000258535 TTN SPN LOC390332 NEDD4L ENSG00000267628
TMPRSS5 CLDN25 RNU6-19P RNU6-1003P ENSG00000230409 AC015908.2 ZNF706 IGHV1-67 AC096759.2 AP005131.6 CCR3 ENSG00000280400 HDAC2 PPIAP58 MTA3P1 RNU6-1130P SNORD3E TMEM100 LOC107985049 AL445531.1 CDK15 HYAL2 ENSG00000260992 RN7SL606P SCARNA5
ENSG00000265815 HEBP1 ENSG00000248924 ZNF833P ENSG00000276718 ENSG00000182625 AP003100.1 AP002336.2 PTPRG NME8 CNBD1 YARS1 GAR1 RNU6-986P ATMINP1 AC243829.1 ENSG00000256717 GATAD2B ENSG00000236827 TCEANC ENSG00000267389 VSTM2A-OT1 MSRA FSTL5-AS1 AP3M2
RHOT1P1 VPS26BP1 LINC02357 EBF1 ENSG00000281808 ENSG00000279817 CYP2G2P ZBTB20 MEF2C-AS2 AC009803.3 TCHP ENSG00000226539 NUP210 AC027271.1 RNF217-AS1 ENSG00000242737 LOC100419783 ENSG00000225282 NAP1L3 PGAP4 ENSG00000283304 ENSG00000278953 RPS2P18 SLC22A11 ENSG00000253391
KITLG MIR512-2 LINC01409 ENSG00000233108 LOC124900542 VANGL2 ATP5MC2 FXR1 CHD2 ADAMTS10 TIMM21 AC087897.2 LOC347097 ENSG00000251015 NAF1 ENSG00000226820 AL356364.1 ENAH MYH8 HOXB5 SMIM9 ENSG00000276486 NME1 H2BC11 ENSG00000228380
AC092435.3 ANK2 FAM227A PPP1R36 ENSG00000270745 LINC02997 DSCR8 INO80B PTH2R MIR488 MRPL52 ENSG00000279103 ARHGAP31-AS1 SLC7A8 LINC00540 LOC101927825 NLN RPS27AP8 VAV3 C9orf152 TAS2R60 LOC101929538 ENSG00000232407 PGM5 SNORD5
RBM17 MT-TM PHYH STX8 ENSG00000235991 QPCT EOLA1-DT LOC107984098 SLC5A9 GEMIN8 AC106795.2 AC004875.1 NRXN2 RPL5P12 C8orf74 AC018495.1 ZBTB26 ENSG00000257228 ENSG00000254816 ENSG00000235082 PCF11 ENSG00000253216 ENSG00000244479 ENSG00000257986 HUPCOS
OR8J2 GIGYF2 NGLY1 LOC105369558 ENSG00000227097 BLNK SIRPG DUSP22 AC011824.1 ENSG00000250256 LINC02530 CCDC88A ZNF804A AL157944.1 ENSG00000228901 FLYWCH1P1 ACSL3 SLC22A25 TMEM266 MYO7B ENSG00000215483 KANK4 IFRD1 MIR1302-8 ENSG00000279361
FCHSD1 ELL GATA4 NDUFAF6 RNU2-16P RNU6-1212P STAMBP AC009113.2 ENSG00000260472 OTOF ENSG00000280180 ENSG00000230993 PPFIA2-AS2 SPTLC1P4 SEC24A LOC107985101 CLEC6A ENSG00000234703 RNF43 ENSG00000223825 KRT18P62 RASSF8 OR2W4P MIR1185-2 PTK2B
VWA8 ENSG00000224358 ARL5A MGAT1 GIGYF1 ACTN2 ACACB SPRR2B DTYMK ENSG00000270874 DNTTIP2 GRK4 ENSG00000236442 AL138749.1 MIR4668 ENSG00000230330 MAEL DDX11L17 EIF3FP2 RNA5SP124 TMEM200A MALRD1 MRTFB MRPS22 NUP214
ENSG00000261864 RNA5SP356 ENSG00000279678 ENSG00000253374 ENSG00000261549 B3GALNT2 UMAD1 ENSG00000254240 LOC100422106 ENSG00000227368 ENSG00000205433 SMARCE1P1 RNA5SP415 SERP1 ENSG00000243225 ENSG00000271853 PHYKPL GAPDHP49 SPINK1 CCT6P3 LINC02167 LOHAN2 BUB1B CPSF4 LINC02443
LINC02839 ERCC2 RPL13AP21 SYNDIG1 N4BP2L2 SMG1P7 AC069023.1 MTNR1B RTN4 AIMP1 ENSG00000213839 WDR93 ENSG00000233723 ENSG00000261316 AL132796.1 DDX55 MT-TK MELTF-AS1 SRI RPGRIP1 RNF13 CHD1L MTCH1 SCLY ENSG00000249564
FAM225B SLC25A45 AL390195.2 ENSG00000252690 ATP11A SH3BP1 CNTROB ENSG00000271307 DPPA3P3 DHFR XRCC1 MAGED1 ST20 ZNFX1 RNU6-1016P RNLS LINC02540 ENSG00000229107 ILKAP SDK2 TMTC1 AL049648.1 UGT1A1 ENSG00000224195 RLBP1
MYL5 PLA2G12A B2M NOP2 FAAP20 LZTR1 AK8 SIX1 ENSG00000257683 ENSG00000254644 APPL2 MAP4K4 ENSG00000237645 OR51P1P ENSG00000279269 AC015923.1 BEND5 GML ZFAND4 ENSG00000225727 GIMAP1-GIMAP5 ENSG00000227713 KRT8P49 ZKSCAN7 RESP18
PRELID3A ENSG00000241640 ENSG00000224505 AC018645.3 ENSG00000279885 HHAT INTS2 CENPW ENSG00000280223 CC2D1A ENSG00000228248 AC084030.1 ENSG00000258485 WDR24 PLEKHA5 ANO8 FGF6 LOC124903417 ENSG00000227064 DCX ENSG00000189348 ENSG00000223565 CFAP61 BKGD SREBF1
PPP1R2 LOC100421087 TPD52L1 AL391001.1 LINC01229 IGHV3-63 LINC02231 ENSG00000226340 FBXO9 CIROZ SRD5A2P1 IMMT NME1-NME2 ENSG00000232709 SLC71A3P KSR2 ENSG00000261458 ACSM1 RNA5SP171 AC026495.1 HENMT1 CSNK1A1P1 STRAP SLC12A8 VN1R46P
VWA7 FBXW11 SLITRK2 TMC7 ALDH3B1 PRRT4 CSMD1 MRGPRX13P PCSK6 ENSG00000242602 ENSG00000151611 AC064805.1 AL132719.1 RNU6-242P RNU6-278P AL355497.2 DNAJB4 MTND1P8 RNU5A-3P SDR39U1 KRTAP19-1 ERCC1 ENSG00000270132 ZNF702P ENSG00000228532
GRIK3 LIPE ENSG00000270837 MGMT AC005962.1 NR1H3 AC009542.1 METTL6 CCDC69 SNORD100 ENSG00000236172 TRAJ9 TTBK2 IBTK ENSG00000235416 HOATZ ENSG00000280264 ADARB1 LINC01482 DUX4L37 PAXIP1 YY1 USF2 AL135902.2 RPS2P1
ENSG00000231020 SPNS3 DENND2B DACH2 DLGAP1-AS3 BDP1 ENSG00000183586 WNT8A AC000120.1 ENSG00000231961 SRD5A3-AS1 SLC39A9 CLTCL1 HIBCH CYP4F33P MYL6B-AS1 TRIM5 EIF3L ACAA2 KLRB1 LINC00898 ST13P15 NIFKP5 CREB1 SYNCRIPP1
ERO1A ENSG00000237451 C12orf60 HMGB4 CLLU1 ENSG00000151327 AL592494.1 ENSG00000257119 AC099811.4 LILRB1 SPARC ENSG00000216710 RPL32P29 UROD ENSG00000250381 RNU6-354P RNU1-54P CD82 PYGO2 PRR15 PSPC1 ITGAL ENSG00000277502 ENSG00000232354 AL356017.1
ENSG00000274827 VOPP1 HSD17B3 NRN1 CCDC138 TMEM252-DT RNA5SP469 AC091027.1 LINC02040 NOTCH4 ENSG00000224412 DHTKD1 RN7SL162P IFNGR2 ENSG00000199218 FTH1P10 IL7 RNF14P2 TAPT1 ENSG00000237130 ENSG00000278990 ZC3H11A OR2T3 PRR27 GPR142
IFI27 MNDA LINC02702 ENSG00000215349 MSRB1 HLA-F-AS1 ENSG00000237331 AC022784.6 ARPP21 SLC10A5P1 SNORD115-39 CDH20 PPP1R3D ENSG00000213735 AC078795.1 ZNF385D-AS1 AHI1-DT VN1R96P GRM4 PROX1-AS1 PLEKHS1 IGSF10 POLR3C ENSG00000241318 AL513523.3
AL592464.2 RNU7-190P EGLN2 RERG Z82196.1 LOC124903436 RNY1P3 AL391863.1 AL137246.1 SOBP TANGO6 LYPD8 MCAM ENSG00000179967 AL392089.1 ANKRD7 RN7SL351P ENSG00000249410 RUSC1 H2ACP1 OSBPL6 ATP1A4 AL355490.2 ANKHD1 CLPB
AC003992.1 NPM1 TLK1 CTNNBL1 ENSG00000279839 MTATP6P2 CWF19L1 CHRNA7 LINC02028 RBPJL ENSG00000250815 LRRC1-DT ENSG00000197692 FOXN3 GIN1 MIR378D1 FBXO8 DENND4B MT-TA MCL1 ENSG00000203647 ENSG00000241114 EHMT2 VPS53 LOC124904382
ENSG00000249266 FMO6P WDR62 AC010183.1 ENSG00000228547 SPINT3 OFD1P17 FRYL ENSG00000254728 PBX1 AC099066.1 LCP1 NQO1-AS1 COA7 SLC25A5 WDR41 ZNF761 ENSG00000264589 RAB27A SMARCAD1 Metazoa_SRP ENSG00000260352 AP003123.1 ENSG00000279989 NPLOC4
CACNA2D3 UTS2B RNU6-168P DEFB131B NKX1-2 RANBP9 TMEM134 IGKV1D-43 FGD5P1 ENSG00000157306 OR2H1 IGHV3-53 RPN2 ENSG00000215486 AC090229.1 ENSG00000259191 ENSG00000233859 FOXD3-AS1 ENSG00000260624 ENSG00000232196 PATE4 MBNL3 AL161757.3 NPEPPS AFF4
SCAT1 SLC29A4 ENSG00000224295 SLIT3 SNX25P1 KCNS1 TFRC VPS11 LINC00393 MIR378F MT-TC LSS PLD3 DEGS1 AC018557.1 ENSG00000222460 RPS8P6 ENSG00000237212 PAGE5 TTC32 ZNF85 ENSG00000251838 AGPS TAMM41 SPICP5
SEZ6L ATP5PDP2 ENSG00000259250 CBX3 LINC02251 CD244 ATP9B LINC02068 ENSG00000279658 AC087273.1 IGHE RN7SL288P TBC1D29P RNU2-5P CD276 PALM3 RPL5 TMEM135 LOC732229 CCL3-AS1 AC007878.1 ENSG00000251744 LINC01427 LOC105377672 ENSG00000232788
FCRL3 MIR516B2 LINC00347 ENSG00000225726 TC2N ALOX15 AC062004.1 ENSG00000250202 LOC100422267 NDUFB5 ENSG00000250568 FAM149B1 PACC1 ENSG00000280734 LINC00867 DOCK10 OSBPL3 OR5A1 ENSG00000254124 AC087521.4 IK ZNF10 ENSG00000250407 ZNF677 ENSG00000255535
URI1 TAOK3 LOC100421465 DNA2 UBE4A ENSG00000227087 CNTN2 ENSG00000230946 GLULP6 YLPM1 AC092447.8 ZP3RP LINC00662 GPR45 AUTS2 ENSG00000280048 SLAMF9 UBN2 MBTD1 RN7SKP60 LRRC4C TSPAN7 ACOT7 CCDC136 ENSG00000202260
AC009107.1 ENSG00000232368 ENSG00000214602 CDH12 CNKSR3 F3 MIOS KRT8P17 PTCH1 RNA5SP331 ENSG00000229988 TMEM253 AC083836.1 FNDC1 ENSG00000201912 FAM167A-AS1 RNU6-380P OR6M2P CNEP1R1 SNORD70 AC022148.2 ENSG00000248426 PTPN18 ENSG00000219797 LOC124900453
EDC4 ENSG00000278958 PER1 HERC1 REEP1 HCP5B AGR2 DMP1-AS1 POLR1B RN7SKP160 TRIM41 POM121L2 TNRC6A ITGB2 SFRP4 ING5 ENSG00000279229 RPL23AP83 ENSG00000259205 LINC01915 KIAA0040 NHS LOC100419506 PLEKHN1 RTTN
ENSG00000238108 RPS28 ENSG00000260661 MTND5P22 ENSG00000267433 PARP4 FBXW5 TCAF1 AC021491.4 SVOPL DYNC1H1 TP53 ENSG00000264281 TENM4 NAGPA SNX8 DENND10 MLLT3 DENND1B ENSG00000227835 ENSG00000181819 MAP3K9 ITGB1 ING4 PRKD3
HSP90AB7P ENSG00000227514 FLJ33534 LINC01807 RNU6-1267P TPO SELENOF ENSG00000236244 ENSG00000229288 RNF41 SPRR4 AL161640.1 CORT YPEL4 MORF4L1 MIR8078 ENSG00000250458 RNU6-968P DCTN2 HNRNPA1P6 VIM2P RPS3AP7 SLC12A6 ERC1 PPP4R1
STT3A-AS1 AL139254.1 KRIT1 ODF2L ENSG00000277513 IGLVV-66 ENSG00000239443 CSDE1 ENSG00000237990 ENSG00000261190 BBS1 ENSG00000232594 FSTL4 MYL4 WDR49 EIF2B5 ENSG00000220377 ENSG00000253887 ENSG00000259342 AC025576.2 RTN1 ODR4 SLC25A6P6 SMPD4 KIAA2013P1
COL17A1 TCF12 AL049833.2 TEC LINC01551 LCEP4 PDPN SMYD3 NGB AC025265.2 DENND6A AFG2A MARK2P18 KCNB1 UBR5 ENSG00000259556 CKAP5 AC092162.2 KLK6 RPL34P11 ENSG00000259943 C7orf25 ABRAXAS1 GRAMD1B RPS4XP18
AC073508.3 RNU105C SKOR1 MAPK10-AS1 LOC100420084 SLC25A12 AMPH DUS4L ENSG00000105793 RTN4IP1P1 LOC102723786 AC008875.1 ENSG00000235286 ENSG00000174678 TUBAP13 KRTAP4-11 THRAP3 RNA5SP95 SUGT1P2 ENSG00000229546 LINC01095 SUN3 AC023669.2 NXPE1 AC008147.1
LINC00563 KEL HNRNPKP3 RPL12P20 KLKP1 AL360012.1 SCGB3A2 AL590867.1 ENSG00000235513 TRIM7 ZNF687 PACRG BLACAT1 EFCAB13 LINC02275 RPL6P10 LINC01018 SCARNA9 ENSG00000188477 CCDC179 CAST COL4A3 TRAJ53 UBE2C ENSG00000255159
LACTB2 TCF7L2 DHRS9 MTMR1 ENSG00000277500 XPO5 KRT6A SOX9-AS1 ENSG00000240197 LINC02981 GTF2A2 PCDH7 LGR5 POLR2J3-UPK3BL2 WDR83OS NFIA-AS2 ENSG00000229023 CCNY IL12A PTAR1 VPS13A H2AC1 AC016590.2 CYP4F44P ALDH8A1
LOC124906143 ENSG00000254552 ENSG00000279793 RNU7-35P EML6 ENSG00000237042 PXN TOB1-AS1 SF1 AL031584.3 STAB2 CPXM2 AC079414.3 ENSG00000216687 HMSD ENSG00000250222 RPL21P126 AC084866.2 SLCO3A1 LGI1 TRIB2 GEMIN2 IL10RA HEG1 SCAND3-AS1
ENSG00000213703 PRPF3 AC037441.2 ENSG00000272476 NAT1 SSH1 AC007546.1 TUBE1 NF1P5 ENSG00000279032 EFCAB10-AS1 PSMB5 TBL2 TMEM14B ADAMTSL1 ARL2BPP5 RNU6-1332P AC109462.1 SNORA49 FGD4 TLL1 ENSG00000271101 AL078581.3 SECISBP2 LINC00618
ZNF620 ENSG00000280356 AC013248.1 RRAS2 HOXC8 KIF2C RNU6-841P TBX19 RPL5P11 EXOC4 MRPS27 ENSG00000271421 MIR4271 KCNMA1-AS2 PTRHD1 AC010327.5 CNTRL NCAPH AC072062.1 SV2B RPL19P4 TMPRSS7 PPIAP46 CD28 AGBL3
DNAJA2 ABCE1P1 RPL4P4 AC092332.1 TENM1 ENSG00000236124 PLA2G4E-AS1 SLFN14 GPM6B FKBP4 LOC101929566 RAB3IP IGF2BP3 CRYBB2P1 ENSG00000232687 PTPRT RPL31P49 H2AC14 KRT18P41 ZNF75D LINC01844 CDK13 PRDM2 TXNIP ENSG00000271159
ENSG00000275725 RPL21P76 AP001922.6 KRT2 RNA5SP196 RNU6-1262P ENSG00000223416 ENSG00000283494 ENSG00000258711 OR4D11 MAPKAPK3 TMEM150A ENSG00000262271 LINC01933 ENSG00000242561 SLC17A5 ENSG00000248903 SHROOM3 ENSG00000251435 ADGRA1 ZNF383 MTND4LP30 FAHD2A ENSG00000203387 ENSG00000251368
RPL9P12 AL136181.1 ASTE1 LINC01419 IQGAP2 ENSG00000271543 TBCK TARM1 LOC107984588 TCF15 ZNF669 ELP3 RN7SL221P METTL13 KIAA0586 EIF4BP4 ENSG00000232554 HNRNPA1P29 AC079684.1 DERL1 ADGRE3 AJ006995.1 AL606970.2 COMMD1 ZDHHC9
NT5C3A NFKBIZ AL450344.1 HDAC11 ENSG00000274832 EYA1 TMEM237 SNCA FAM8A1 LINC01709 LINC00578 ENSG00000226443 SAMD4B TAS2R4 ENSG00000118990 B3GAT1-DT RPL27P9 CFAP58 NR1H4 CEP128 C21orf58 ENSG00000237307 MS4A6E TRBV4-2 MARK3
LOC102724551 LPP CEP295 CA13 MAOA RN7SL738P UQCRFS1-DT ENSG00000270447 ENSG00000227072 ENSG00000225925 ENSG00000241282 GYG2P2 FLRT3 TRAV38-2DV8 ENSG00000280234 RNU6-552P OR56A5 AC005726.3 IZUMO1 ENSG00000235748 SLC17A4 ENSG00000253226 IGHVII-30-1 LOC100506474 COX4I1P2
VTRNA2-1 ENSG00000279276 IGHV3-37 QTGAL KIF2A ENSG00000281282 ENSG00000269028 ENSG00000280016 ENSG00000278287 AC105393.1 ENSG00000250725 SLC38A7 SSUH2 ATG5 ENSG00000283529 CIAO1 NTM EIF1AX-AS1 AC007193.1 MTND4LP7 MICU3 TCERG1P2 ENSG00000273030 ARMC8 INTS6
ENSG00000256843 GLIS1 ENSG00000229165 COG4 ENSG00000279889 LOC100130268 ENSG00000259784 AL390835.1 FAM133EP TCF4 ST6GAL2 ITGAV WIPF2 RASGRP3 PLCL1 RNU6-312P NRDC CD80 ANK1 LOC101929998 CLN6 ENSG00000268222 AL031651.1 KLF4P1 ENSG00000250602
SARAF LDB3 ENSG00000225814 PGAM1P11 ENSG00000220130 CLEC5A RN7SL675P ENSG00000249834 AP000997.3 LINC02423 DOCK2 AC025437.1 JKAMP SEPTIN11 AC020980.1 FOXJ3 GNAL ZNF311 ENSG00000279125 ALDH9A1 ENSG00000260012 ENSG00000226636 ENSG00000271477 ENSG00000234207 RNU6-709P
UNC93B1 POLN AC006504.7 ENSG00000254283 PAIP2B AOX2P APPL1 RNU6-500P DCSTAMP ENSG00000270695 RORA RNU6-833P SLC26A5 ENSG00000279118 ENSG00000259953 PDGFRL SYCP2L RNF31 RASGEF1A RPL7AP60 TGFBR3 PRKACA CRYZL2P ECM2 RARS2
HNRNPA3P11 RNU6-1264P RDX ENSG00000279336 ENSG00000224553 RUVBL2 RNU1-72P LOC100421775 HNRNPA1P21 AASDH ENSG00000235559 HOXC6 ENSG00000278852 LOC124900541 MIR4682 GLYATL1-AS1 DTWD1P1 ENSG00000236341 ENSG00000230353 STX16-NPEPL1 AC106872.9 OR10G7 ENSG00000258465 ADTRP AC015967.1
THOC3 LINC02403 SMG9 NPSR1 PPIL4 SQSTM1P1 ENSG00000243403 POU2F1 ENSG00000258531 ENSG00000232229 SIK3 CNPY1 PPIAP76 ZNF780A RNU6-491P MTND3P19 LOC107984918 RLIM PGA3 AC122683.1 AC011468.1 TNRC6B ENSG00000236386 COL1A2 RNA5SP298
ENSG00000248676 CCDC51 MCC OLIG3 SNAP91 JAKMIP1 LMO7 NBPF12 ENSG00000278009 INAFM2 RNU4-86P RNA5SP514 NLGN4X TBX21 ENSG00000228027 MEST PIK3R1 ANKRD10 MIR4654 RPL36AP32 RN7SL482P ENSG00000235042 ENSG00000229131 GMDS-DT ENSG00000249887
MOK ARHGAP29 ZNF433 AC009145.3 STRN WDR91 LOC100421787 AL137024.1 RPL9P3 ABHD17C SORL1 GUCD1 AC110716.1 EGF LINC02652 ENSG00000234706 RPL21P133 LINC01015 KMT2D AK2 RNA5SP388 ENSG00000223539 LOC124900436 Z98884.2 ADCY2
DLEC1 GARNL3 SNORA63 RNF148 RRN3P1 ZXDA ENSG00000222744 ZNF222 PSCA AC002480.2 RPS5 ENSG00000231234 EEIG2 ZNF883 CDK1 GPANK1 ENSG00000267180 AK6P1 AL121652.1 ENSG00000248770 ENSG00000251276 VPS26A ENSG00000271943 PI4KA EVA1A
TLL2 ENSG00000232608 ENSG00000259434 MT-ND1 ENSG00000258627 PDPR ENSG00000253590 WWTR1 ENSG00000224366 SEH1L JHY BNIP3P44 SERGEF ENSG00000224144 KRT18P26 HS1BP3 CHRNA6 NACC2 LCAT GINS1 OR1E1 PLRG1 DRG1 ATP10A FAM156A
UNKL IGHV3-6 GJE1 ENSG00000253535 AC021733.2 CYP4B1 RPS6KA5 GC ENSG00000253832 CHEK2 LOC100420226 NAT10 ENSG00000270437 MFSD1 GALNT8 ADAMTS18 ENSG00000225511 PHAF1 ANKRD6 ENSG00000225028 ACP3 ENSG00000217416 MOB3C AL583839.1 DOCK8
GNL3 SEL1L PCTP MYMK CRLF2 ACTR3B EXPH5 ENSG00000224080 AC026726.1 HSP90B1 ZIK1 BBS7 LOC124900334 SNORD115-12 MGAT4A ENSG00000253680 GNAT3 ENSG00000242770 FAM47E RNU7-42P MIR1343 LINC03102 ASB4 RNU6-775P STT3B
ZBTB37 USP38 CATSPERE PDE7B ANKRD66 CYRIA OR7E85BP PRDM6 ENSG00000280296 FNTA LINC01043 ENSG00000273988 MCM4 LINC00365 MT-RNR2 ZC3HAV1 RNU6-8 TRIM15 LOC124905951 DNAJC4 AC074138.1 AC011456.1 RN7SKP34 ENSG00000262147 SS18
ENSG00000254244 ACTP1 VCAN ENSG00000177447 KHDC4 NEDD4 OR7G1 TTC13 ENSG00000280032 ENSG00000205414 AP001775.2 ENSG00000258114 GALNT1 SCG5 RN7SL865P MTG2 AL445228.1 EIF3B METTL16 ENSG00000259372 RNU2-53P ENSG00000277081 ENSG00000254949 AC113346.1 PFKM
BRD8 PLEKHA7 AC026336.2 SLCO1C1 RNU4-32P LOC124904498 AC233702.7 KIAA0825 CAMKK2 LINC02607 MYOM2 RN7SL778P OR7E121P MIR548C AC012531.1 AC091152.2 OR8B8 ENSG00000259349 CAMK1 ENSG00000259591 RN7SL735P DEFA5 ENSG00000214821 ABHD4 ENSG00000232834
GPATCH4 HERC2 ENSG00000215154 MIR4472-1 UQCRB-AS1 TRBV4-1 SLC8A3 AC007556.1 AL133453.1 DPP4 AC098820.3 STX18P1 RNF157-AS1 TSHR ENSG00000277831 RUFY3 GRIK4 ENSG00000249290 AC067956.1 ENSG00000242771 FKBP6 DGKD HNRNPA1P27 ENSG00000270202 DACT2
LOC124900352 CD86 VN1R92P AC027801.4 LOC100420186 ATP6V1B2 ESRRG LOC100420466 ENSG00000255161 ENSG00000243495 ENSG00000234041 DYNLT2B TRMT61B ENSG00000235550 OR4N2 ENSG00000250346 ENSG00000228217 MPHOSPH8 ENSG00000197943 ENSG00000229015 PWWP3B LOC100420680 ENSG00000259100 BTG3 MIR3659
PEG3 MTND1P20 PASK ENSG00000255444 AC127521.1 SRPK2 PRPSAP2 SLC35F1 HSPA5P1 LOC100507336 BEGAIN CEBPZOS ENSG00000263884 DDX52 AC012668.2 SNORD25 ENSG00000278333 DDX27 LINC00589 SLC43A2 DPPA4 AMD1P1 LINC02829 ZNF142 LINC01737
AC025423.1 ENSG00000277568 LINC00251 NAT2 PSEN1 ENSG00000227988 AP3S1P1 RNU6-596P ENSG00000235859 ENSG00000263453 ENSG00000272195 DAP3 ZAR1 S100A7A IGHA2 ENSG00000178082 SDCBP2 LOC105375781 AL133457.1 ENSG00000279711 AC092435.1 TTC39CP1 SPDYA ENSG00000236323 PARD6G-AS1
DCUN1D2 RN7SL120P ASB1 ENSG00000229228 ENSG00000272677 HSD11B1 MTCO2P2 RIMBP2 ATG3 TTC22 ZC3H15 MIR1299 ENSG00000278337 MRC2 ENSG00000250313 RN7SKP119 DEF8 RWDD4 CENPU ENSG00000234922 LGALS3 EDRF1-AS1 ZRSR2 ENSG00000258802 ENSG00000260317
ENSG00000242198 LOC440180 AL355581.1 MIR3689E ENSG00000234863 RPL24P5 AC092666.1 ENSG00000205215 OR5AP2 ANLN SNORD93 MIR4538 CLDN14 AC008164.1 LINC01029 PARP11 SVEP1 RN7SKP153 AC114956.1 SMAD2 AC046143.2 AC023669.1 MCM7 RNU6-388P AL451127.1
SSR1 ENSG00000258859 POLQ NUCB1 TREX2 MIR892B KIF5B ENSG00000253908 RPL23AP97 CADPS HIGD1AP13 SLC20A2 AL050338.1 ENSG00000273497 TRPV5 ZNF254 SSBP1 NCSTN AL050320.1 ENSG00000231770 SSTR3 ALDH7A1P1 ADA AC121493.1 ENSG00000257384
ENSG00000223595 PPP6R1 AL031733.2 RTN4RL1 ENSG00000273894 ASAP3 RPL9P33 Z97653.1 C1orf74 ENSG00000258038 ZDHHC11B MYO3B-AS1 HEXA ALG6 GPHN ITIH5 ENSG00000247872 HIF1A GLOD4 ENSG00000270604 STX5-DT GJD2-DT ENSG00000234043 CLCA2 NRG3
ATP5F1CP1 KCNIP1 UBA6-DT ENSG00000263020 ENSG00000269236 ENSG00000259675 NBEAP2 BCAM LINC01163 BBS9 OR2B2 PHOX2B CIAO2A ARHGEF6 PIGB TOE1 AL160313.2 CCNL2 AC133106.1 ENSG00000276003 DNAJC21 TNS2-AS1 CCL18 GMCL1P2 LOC105373757
LTO1P1 RIN2 LINC00467 DCBLD1 LOC100421868 ENSG00000236555 LCA5L MIR4636 AC090360.1 TSSK2 IMP4 AL450003.1 GLULP1 FUT8 ZNF143 ENSG00000258626 ENSG00000270966 AC139718.2 C5orf58 SNHG33 ARLNC1 AACS WFDC6 MIR4287 EVI2A
ENSG00000214748 ENSG00000275046 ENSG00000250243 ZBTB44 MIR3151 XKR8 AP2A2 ENSG00000215223 LINC01827 PTGS1 NF1P3 AC245014.3 ENSG00000177855 ENSG00000270409 CHD9 AL161729.3 CRBN OR7E24 ENSG00000226183 DET1 AC104113.1 ANKRD44 H3P7 ENSG00000240219 NPHP3-ACAD11
ENSG00000231147 AF121898.1 CACNA2D1 RAB31 RN7SL272P AL390728.6 ATP6V1H ENSG00000250500 AC004477.3 RN7SL552P PI4KB ENSG00000223828 TK2 ENSG00000211829 SAA1 AC087379.2 ENSG00000279858 NCOR1 ENSG00000217404 CRIM1 ENSG00000237951 PPARA ENSG00000224220 DUTP6 SGSH
AC069366.2 IGHV3-23 GPR19 ENSG00000250031 FAM138B ENSG00000256155 ENSG00000254145 ENSG00000260742 IGKV1-8 ZNHIT3 MGST1 ZSCAN31 EIF2S3 LYZ RN7SKP134 RPPH1-2P NAE1 IFT52 RNA5SP114 ENSG00000201510 C17orf75 EZH1 ADD1 ENSG00000256987 PABPC1
RN7SL583P ENSG00000205100 ENSG00000265125 CLEC4E BTN2A1 ZNF568 RN7SL169P ENSG00000278421 SLC6A4 CD200R1L MSC-AS1 RPSAP25 ENSG00000233717 TERT ENSG00000250973 INSIG2 FAM217A ENSG00000243664 TLN1 RNA5SP408 LOC124904434 LINC01999 LINC01762 AC013480.1 RNA5SP405
PPIF RFX3 RNU6-132P LOC124900351 CUL5 SNORD45A LUC7L3 AC119427.1 ENSG00000259304 ENSG00000256927 ENSG00000278943 ENSG00000253445 HMGB3P14 MIR6134 ENSG00000237704 MIR4293 ENSG00000189295 LOC107983981 PAIP2 RN7SL32P TMEM268 NCOA5LP AC037487.1 GPM6A ENSG00000266953
AC008703.1 NUDT21 RPS27P18 KIZ RNU4-28P MYBL1 PSMD14-DT FAM89A HRAS SUMO4 KLK1 MIR4477B RPGRIP1L SDHAP2 ENSG00000238224 ENSG00000225992 C2orf80 PPP6R2 CACNA1E MAP3K14 ENSG00000227864 LINC00051 CASP6 ENSG00000223571 DOK7
